TGIF2 (TGFB induced factor homeobox 2) (part 2 of 2)
Homo sapiens, GTRD 20.06

Method: at least one ChIP-seq meta-cluster of the factor in the promoter, -1000 to +100 bp from the transcription start site

Bound genes, continued:
KBTBD6-DT, KCNAB2, KCNB1, KCNH6, KCNK12, KCNQ1OT1, KCTD20, KCTD21-AS1, KCTD5, KCTD9, KDM2A, KDM5A, KDM5B, KEAP1, KHK, KIAA0232, KIAA0586, KIAA0825, KIAA1143, KIAA1586, KICS2, KIDINS220, KIF15, KIF16B, KIF18A,
KIF20A, KIF20B, KIF23, KIF23-AS1, KIF2C, KIF3B, KIF9, KIFAP3, KIFC1, KIFC3, KLB, KLC4, KLF11, KLF16, KLF5, KLHDC4, KLHL12, KLHL18, KLHL24, KLHL7, KLHL9, KLLN, KMT2C, KMT5A, KNL1,
KPNA1, KPNA2, KPNB1, KPNB1-DT, KRI1, KRT18, KRT8, L3MBTL1, LACC1, LACTB2, LAMB2, LAMP1, LAMTOR3, LAMTOR5, LAMTOR5-AS1, LAP3, LARP7, LARS2, LASP1, LCOR, LDAH, LDHD, LDLR, LEMD2, LENG1,
LETMD1, LGALS8, LGALS8-AS1, LGMN, LGR5, LGR6, LHFPL5, LIG3, LIME1, LIMS1, LIN9, LINC00355, LINC00467, LINC00485, LINC00667, LINC00680, LINC00921, LINC00957, LINC01101, LINC01270, LINC01273, LINC01409, LINC01431, LINC01484, LINC01547,
LINC01767, LINC01775, LINC01843, LINC01844, LINC01962, LINC01970, LINC02008, LINC02166, LINC02482, LINC02525, LINC02579, LINC02980, LINC03100, LIPC, LMAN1L, LMF2, LMTK2, LNC-LBCS, LNCTAM34A, LNP1, LNPEP, LNPK, LOC100130612, LOC100505985, LOC100506235,
LOC100507053, LOC100507250, LOC100652758, LOC101927572, LOC101927687, LOC101927702, LOC101928053, LOC105370947, LOC105371083, LOC105372295, LOC105372480, LOC105372988, LOC107984948, LOC107985532, LOC124900291, LOC124900322, LOC124900399, LOC124901355, LOC124902769, LOC124904048, LOC124904154, LOC124904695, LOC124904917, LOC127814295, LOC388282,
LOH12CR2, LONP1, LONP2, LPIN1, LRP4-AS1, LRPPRC, LRR1, LRRC14, LRRC37A5P, LRRC40, LRRC47, LRRC49, LRRC57, LRRC59, LRSAM1, LSG1, LSM11, LSM2, LSM5, LSM8, LSS, LTN1, LTV1, LY6G5C, LYAR,
LYRM2, LYRM4, LYZ, MAD2L1, MAF, MAFA, MAGOHB, MALAT1, MALT1, MAN1A1, MAN2C1, MANBAL, MANF, MAP1LC3B, MAP3K7, MAP3K8, MAP4K3-DT, MAPK11, MAPK8, MAPK8IP1, MAPK8IP2, MAPKAPK5, MAPKAPK5-AS1, MARCHF4, MARCHF8,
MARK4, MARS1, MARS2, MASTL, MAT1A, MAZ, MBD1, MBD6, MBLAC2, MBNL1, MCAT, MCCC1, MCEE, MCFD2, MCM10, MCM2, MCM3AP-AS1, MCM4, MCM5, MCM8, MCM8-AS1, MCMBP, MCOLN1, MCRIP2, MCTS2,
MDC1, MDH1, MDH1B, MDP1, MECR, MED15, MED22, MED23, MED24, MED28, MED28-DT, MED4, MED9, MEIS1, MEMO1, METAP1D, METAP2, METTL15, METTL25, METTL26, METTL2A, METTL2B, METTL3, METTL4, MEX3C,
MFAP1, MFF, MFF-DT, MFSD1, MFSD11, MGAT4A, MGRN1, MHENCR, MIB2, MICAL2, MIEN1, MIMS1, MINCR, MIPEP, MIPEPP3, MIR1302-3, MIR153-1, MIR1538, MIR22HG, MIR301B, MIR3153, MIR3181, MIR3189, MIR3195, MIR320A,
MIR34AHG, MIR3678, MIR375, MIR3928, MIR3939, MIR4258, MIR4449, MIR4466, MIR4522, MIR4665, MIR4727, MIR4734, MIR5093, MIR6781, MIR7-3, MIR7-3HG, MIR9-3HG, MIR933, MIS18BP1, MITD1, MIX23, MKI67, MKKS, MKS1, MLH1,
MMS19, MMUT, MNAT1, MND1, MOB4, MOCS3, MOGS, MOK, MON1A, MON2, MOSPD2, MPHOSPH10, MPHOSPH9, MPLKIP, MPPE1, MPRIP, MRFAP1L2, MRM2, MRM3, MRPL1, MRPL13, MRPL15, MRPL16, MRPL18, MRPL19,
MRPL2, MRPL20, MRPL21, MRPL24, MRPL27, MRPL3, MRPL30, MRPL35, MRPL39, MRPL40, MRPL41, MRPL43, MRPL44, MRPL49, MRPL55, MRPL57, MRPL58, MRPS14, MRPS15, MRPS16, MRPS17, MRPS18A, MRPS18B, MRPS2, MRPS21,
MRPS23, MRPS24, MRPS25, MRPS31, MRPS31P5, MRPS34, MRPS35, MRPS6, MRRF, MSH5, MSH5-SAPCD1, MSL2, MSTO1, MTBP, MTFR2, MTHFD1, MTHFD1L, MTIF2, MTMR9, MTOR, MTRFR, MUL1, MVB12B, MVK, MXD1,
MXD3, MXD4, MXRA7, MYBBP1A, MYBL1, MYBL2, MYC, MYCBP, MYCBP2, MYCBP2-AS1, MZT1, MZT2B, NAA20, NAA38, NAB2, NABP1, NACA, NADK2, NAF1, NAGK, NAGPA, NAP1L4, NAPA, NAPB, NAPG,
NARF, NARF-AS2, NARS1, NARS2, NAT10, NAT8, NBPF1, NBR1, NBR2, NCAPG, NCAPG2, NCAPH, NCAPH2, NCBP2, NCBP2AS2, NCOA3, NCOA4, NCOA5, NDC80, NDEL1, NDOR1, NDRG1, NDUFA10, NDUFA12, NDUFA5,
NDUFA7, NDUFAB1, NDUFAF1, NDUFAF5, NDUFAF6, NDUFAF7, NDUFB3, NDUFB9, NDUFC2, NDUFC2-KCTD14, NDUFS1, NDUFS3, NDUFS4, NDUFS7, NDUFV1, NDUFV1-DT, NDUFV3, NEAT1, NECAP2, NEDD4L, NEDD9, NEIL3, NEK10, NEK6, NEK9,
NEMP1, NET1, NEU1, NEURL2, NFAT5, NFATC3, NFE2L2, NFKB1, NFKB2, NFS1, NFX1, NHERF1, NHP2, NHSL1, NIFK, NIFK-AS1, NIPA2, NIPSNAP2, NLE1, NME6, NMRAL1, NOB1, NOC3L, NOC4L, NOCT,
NOL10, NOL12, NOL7, NOL8, NOL9, NOLC1, NOM1, NOP10, NOP16, NOP58, NOP9, NORAD, NOXA1, NPDC1, NPIPB2, NPLOC4, NPPA-AS1, NPPB, NPRL2, NQO2, NQO2-AS1, NR0B2, NR1D1, NR1H2, NR1H3,
NR2F1, NRBP1, NRF1, NRL, NRP1, NSA2, NSFL1C, NSL1, NSMCE2, NSMCE4A, NSUN5, NSUN6, NUBPL, NUDCD2, NUDT1, NUDT13, NUDT15, NUDT2, NUDT21, NUDT6, NUDT7, NUF2, NUFIP1, NUP107, NUP133,
NUP153, NUP205, NUP214, NUP37, NUP42, NUP43, NUP50, NUP50-DT, NUP54, NUP93, NUP93-DT, NUS1, NUSAP1, NUTM1, NVL, NXF1, OAT, OAZ1, OBI1, ODAD4, ODC1, OGDH, OGDHL, OGFOD2, OGFR,
OGFR-AS1, OGT, OIP5, OPA1, ORC3, OSBP2, OSBPL10, OSBPL7, OSER1, OSER1-DT, OSGEP, OSMR, OTUB1, OXLD1, P3H1, P4HB, PA2G4, PACSIN2, PAFAH1B2, PAFAH2, PAIP2, PAM16, PANK1, PAPOLG, PAQR4,
PARG, PARL, PARN, PARP2, PARPBP, PATL2, PAXBP1, PBK, PBRM1, PC, PCBP1-AS1, PCBP2, PCCA, PCCB, PCED1A, PCGF1, PCGF5, PCID2, PCIF1, PCK2, PCLAF, PCMTD1, PCNX4, PCNX4-DT, PCSK1,
PCSK7, PCTP, PDCD11, PDCD6, PDCD7, PDE11A, PDE4C, PDE6D, PDE8A, PDGFB, PDGFRB, PDHB, PDIA5, PDK1, PDLIM5, PDRG1, PDS5A, PDS5B, PDZD8, PEBP1, PEDS1, PEDS1-UBE2V1, PER2, PEX11B, PEX12,
PEX14, PEX19, PEX6, PFAS, PFKFB3, PFKFB3-AS1, PFN2, PGAM5, PGBD4, PGBD5, PGS1, PHACTR4, PHAX, PHB1, PHF1, PHF10, PHF5A, PHIP, PHKB, PHKG2, PHOSPHO2, PHPT1, PIAS1, PIERCE1, PIEZO1,
PIGF, PIGG, PIGK, PIGL, PIGU, PIK3C3, PIK3IP1, PIK3R3, PIM1, PIMREG, PIP4K2C, PIP4P1, PIPOX, PITPNA-AS1, PITRM1, PKLR, PKM, PKP4, PLA2G15, PLAG1, PLBD2, PLCL1, PLD3, PLEKHJ1, PLEKHM1,
PLEKHM1P1, PLEKHM3, PLIN5, PLK1, PLK4, PLOD2, PLS1, PMEL, PMPCA, PMPCB, PMS2, PNN, PNO1, PNPLA7, PNPT1, PNRC1, PNRC1-DT, POC1B-GALNT4, POC5, POFUT3, POGK, POLD3, POLDIP2, POLDIP3, POLE,
POLE4, POLH, POLI, POLN, POLR1A, POLR1B, POLR1C, POLR1E, POLR1F, POLR1G, POLR2C, POLR2I, POLR2K, POLR2L, POLR3D, POLR3E, POLR3F, POLR3G, POMP, POMT1, POR, PPA2, PPAN, PPAN-P2RY11, PPARGC1A,
PPFIA3, PPID, PPIG, PPIH, PPIL4, PPM1A, PPM1H, PPM1N, PPOX, PPP1R10, PPP1R11, PPP1R13L, PPP1R15A, PPP1R16A, PPP1R3E, PPP2CB, PPP2R1B, PPP2R3B, PPP2R5B, PPP2R5C, PPP3R1, PPP4C, PPP6R1, PPT2, PRADC1,
PRCP, PRDX1, PRECSIT, PRKAR1A, PRKCE, PRKCZ, PRKDC, PRKRIP1, PRMT7, PRNP, PRPF18, PRPF3, PRPF6, PRPF8, PRPSAP1, PRR3, PRR7, PRRT1, PRRT3-AS1, PSMA1, PSMA6, PSMB1, PSMB10, PSMB3, PSMB6,
PSMC2, PSMC3IP, PSMC4, PSMD12, PSMD3, PSMD4, PSMD6, PSMD7, PSMD7-DT, PSMD8, PSME3, PSME4, PSMF1, PSMG4, PTCD1, PTCD3, PTCH1, PTEN, PTMA, PTPN1, PTPN11, PTPN23-DT, PTPRA, PTPRN, PTPRS,
PTRH2, PTRHD1, PUF60, PUM2, PUM3, PURPL, PUS1, PUS10, PUS3, PUSL1, PXK, PXMP2, PXN, PXN-AS1, PXT1, PYGB, PYURF, QPCTL, QRSL1, QTGAL, QTRT1, QTRT2, R3HCC1, R3HDM2, R3HDM2-DT,
R3HDML-AS1, RAB11FIP3, RAB14, RAB17, RAB17-DT, RAB18, RAB1A, RAB21, RAB26, RAB35, RAB37, RAB3GAP2, RAB4A, RAB4A-AS1, RAB5B, RAB5IF, RABGGTB, RACGAP1, RACK1, RAD18, RAD23B, RAD50, RAD51AP1, RAD51C, RAD54B,
RAD54L, RAD9A, RAG1, RALGAPA1, RALY, RANBP1, RANBP2, RANBP3, RANBP3-DT, RANBP6, RAP1GAP, RAP2B, RAP2C, RAP2C-AS1, RARS2, RASGRF1, RBBP5, RBBP6, RBFA, RBKS, RBL1, RBL2, RBM17, RBM18, RBM19,
RBM23, RBM28, RBM3, RBM39, RBM42, RBM45, RBMX, RBPJ, RBSN, RCAN1, RCC1, RCCD1, RCL1, RCOR2, RDH11, RECQL, RECQL4, REEP5, REPS1, RETREG2, REXO4, RFC1, RFC3, RFC5, RFFL,
RFT1, RFWD3, RFXANK, RGS11, RGS14, RGS5, RHNO1, RHOA, RHOB, RHOG, RIF1, RILP, RIMOC1, RIN1, RING1, RINT1, RIOK3, RIOX1, RLF, RMDN1, RMDN3, RMI2, RMRP, RN7SL521P, RN7SL832P,
RNA5SP60, RNASEH1, RNASEH1-DT, RNASEH2A, RNASEH2C, RNASEK, RNASEK-C17orf49, RNF103, RNF103-CHMP3, RNF130, RNF141, RNF145, RNF166, RNF185, RNF187, RNF214, RNF227, RNF34, RNF38, RNF40, RNH1, RNMT, RNPS1, RNU11, RNU12,
RNU4-1, RNU4-2, RNU4ATAC, RNU7-27P, RNVU1-14, RNVU1-15, RNVU1-19, RNVU1-6, RNY4P10, RO60, ROMO1, RPF2, RPL10A, RPL11, RPL12, RPL13A, RPL18, RPL23A, RPL24, RPL26, RPL27A, RPL28, RPL37, RPL37A, RPL37A-DT,
RPL4, RPL41, RPL5, RPL6, RPL7, RPL7A, RPL7L1, RPL8, RPLP0, RPPH1, RPS13, RPS15, RPS16, RPS2, RPS20, RPS24, RPS27A, RPS27L, RPS28, RPS29, RPS3A, RPS6, RPS6KA5, RPS6KB1, RPS6KB2,
RPS7, RPSA, RPSAP31, RPSAP54, RPTOR, RPUSD1, RPUSD2, RPUSD4, RRAGC-DT, RRM2, RRN3, RRP1, RRP12, RRP15, RRP1B, RRP8, RRS1, RRS1-DT, RSF1, RSL1D1, RSL24D1, RSRC1, RSRP1, RSU1, RTEL1,
RTEL1-TNFRSF6B, RTF2, RTKN, RTKN2, RTN4, RTN4IP1, RTTN, RUNDC3B, RUSF1, RUSF1-DT, RWDD1, RWDD3, RWDD3-DT, RXRB, S100P, S100PBP, SACK1D, SAP30, SAP30-DT, SART3, SASS6, SATB2, SAYSD1, SC5D, SCAF11,
SCAMP5, SCAND1, SCAP, SCARNA13, SCARNA16, SCARNA2, SCAT1, SCFD1, SCGN, SCLT1, SCMH1-DT, SCO2, SCOC, SCP2, SCRT1, SDAD1, SDCCAG8, SDF2, SEC11A, SEC13, SEC14L1, SEC14L5, SEC22B, SEC23IP, SEC24A,
SEC31A, SECISBP2L, SECTM1, SELENOOLP, SELENOP, SELENOW, SEMA4C, SEPTIN11, SEPTIN7P2, SEPTIN9, SERBP1, SERP1, SERPINA1, SERPINA3, SERPINE1, SERPINF1, SERPINF2, SESN1, SESN2, SETD6, SEZ6, SEZ6L2, SF3A2, SF3B3, SF3B5,
SF3B6, SFT2D3, SGK2, SGO1, SGTA, SH2D5, SH3BP2, SH3KBP1, SH3TC1, SH3YL1, SHC1, SHCBP1, SHLD2, SHLD3, SHQ1, SIK2, SIKE1, SIRAL1, SIRT1, SIRT6, SIX4, SKA1, SKA3, SKIC8, SLBP,
SLC12A1, SLC12A9, SLC12A9-AS1, SLC16A3, SLC17A9, SLC1A5, SLC25A10, SLC25A12, SLC25A16, SLC25A20, SLC25A25, SLC25A26, SLC25A3, SLC25A36, SLC25A39, SLC25A46, SLC25A51, SLC27A5, SLC28A2-AS1, SLC2A1, SLC2A1-DT, SLC2A4RG, SLC2A8, SLC30A1, SLC31A1,
SLC33A2, SLC35A3, SLC35A5, SLC35E1, SLC35F5, SLC35H1, SLC37A2, SLC37A3, SLC37A4, SLC38A1, SLC38A2, SLC38A6, SLC38A7, SLC39A11, SLC39A3, SLC39A6, SLC39A8, SLC3A2, SLC44A4, SLC45A4, SLC50A1, SLC5A3, SLC60A2, SLC60A2-DT, SLC61A1,
SLC6A12, SLC6A6, SLC7A11, SLC7A6, SLC7A6OS, SLC9A1, SLC9A3-OT1, SLC9A5, SLF1, SLMAP, SLX9, SMAD1, SMAD7, SMAP2, SMARCC1, SMARCD2, SMC3, SMC4, SMC6, SMG1, SMG1P1, SMG1P3, SMG7, SMG7-AS1, SMG8,
SMIM14, SMIM14-DT, SMOX, SMPD1, SMPD3, SMPD4, SMYD5, SNAP25-AS1, SNAP47, SNF8, SNHG1, SNHG10, SNHG11, SNHG12, SNHG16, SNHG17, SNHG19, SNHG20, SNHG25, SNHG29, SNHG3, SNHG31, SNHG32, SNHG33, SNHG4,
SNHG5, SNHG7, SNORA13, SNORA16A, SNORA26, SNORA48, SNORA50C, SNORA64, SNORA78, SNORC, SNORD104, SNORD118, SNORD12C, SNORD13, SNORD1C, SNORD25, SNORD26, SNORD27, SNORD42B, SNORD45C, SNORD48, SNORD49A, SNORD54, SNORD60, SNORD95,
SNRNP200, SNRNP27, SNRPA1, SNRPA1-DT, SNRPB, SNRPB2, SNRPD1, SNRPD2, SNRPD3, SNRPE, SNRPG, SNU13, SNX29, SNX30, SNX30-DT, SNX4, SOCS6, SOD1, SORBS1, SORT1, SOS1, SOX13, SOX9, SOX9-AS1, SP140L,
SP4, SPAG16, SPAG4, SPATA13, SPATA2, SPC24, SPC25, SPCS1, SPCS2, SPECC1L, SPECC1L-ADORA2A, SPEG, SPHK1, SPHK2, SPNS1, SPON2, SPOP, SPOUT1, SPPL3, SPRED2, SPRY1, SPRY4, SPRYD4, SPTLC1, SQSTM1,
SREK1IP1, SRFBP1, SRGAP1, SRGAP3, SRP19, SRP72P2, SRPK1, SRRD, SRRM1, SRRM3, SRSF1, SRSF11, SRSF2, SRSF4, SRSF5, SRSF6, SRSF7, SRSF9, SSR3, SSTR5, SSTR5-AS1, SSU72, SSU72-AS1, STAG3L5P, STAMBP,
STARD6, STAT1, STC2, STIL, STK16, STK25, STMN1, STMN3, STOML1, STOML2, STRADB, STRN, STX16, STX16-NPEPL1, STX18, STX18-AS1, STX2, STX8, SUB1, SUGCT, SUGP2, SUMO1, SUPT5H, SUPT6H, SVIL-AS1,
SVOP, SYN1, SYN3, SYNCRIP, SYNJ1, SYNRG, SYP, SZRD1, TACC3, TACO1, TADA2B, TAF11, TAF13, TAF1C, TAF4, TAF5, TAF5L, TAF6, TAF8, TANGO6, TAOK1, TAPBPL, TARS2, TAS1R1, TASOR2,
TASP1, TATDN1, TATDN3, TAX1BP1-AS1, TBC1D10A, TBC1D10B, TBC1D13, TBC1D15, TBC1D16, TBC1D19, TBC1D22A, TBC1D8, TBCB, TBCC, TBCD, TBL3, TBP, TBX3, TCEA2, TCEANC2, TCF12, TCF19, TCF25, TCF7L2, TCFL5,
TCIRG1, TCP1, TCP11L2, TCTA, TDP1, TEDC2, TEF, TEFM, TENT4A, TEX10, TEX14, TEX2, TFEB, TFIP11, TFIP11-DT, TFRC, TGFBI, TGFBR2, TGIF1, TGIF2, TGIF2-RAB5IF, TGS1, THADA, THAP10, THAP4,
THAP8, THOC1, THUMPD3, TIAL1, TICRR, TIGD1, TIGD2, TIMM10, TIMM10B, TIMM22, TIMM23B, TIMM44, TIMM9, TIPIN, TJAP1, TK1, TKFC, TKT, TLCD3B, TLE4, TLE6, TM2D1, TM2D3, TM4SF1, TM4SF1-AS1,
TM4SF5, TM7SF2, TM9SF1, TM9SF4, TMA16, TMBIM6, TMC7, TMCO1, TMEM101, TMEM127, TMEM128, TMEM129, TMEM140, TMEM14B, TMEM14B-DT, TMEM167B, TMEM167B-DT, TMEM170A, TMEM175, TMEM177, TMEM179, TMEM179B, TMEM18, TMEM18-DT, TMEM181,
TMEM183A, TMEM184A, TMEM186, TMEM203, TMEM208, TMEM222, TMEM230, TMEM232, TMEM234, TMEM242, TMEM248, TMEM258, TMEM268, TMEM30A-DT, TMEM41A, TMEM42, TMEM59, TMEM68, TMEM69, TMF1, TMPOP2, TMX3, TMX4, TNFRSF10B, TNFRSF21,
TNPO2, TNRC6C, TOB1, TOB1-AS1, TOB2, TOLLIP, TOLLIP-DT, TOM1L2, TOMM20, TOMM22, TOMM34, TOMM40, TOMM40L, TOMM5, TOP1, TOP2A, TOP3B, TOPBP1, TOR1A, TOR1AIP1, TOR3A, TOX3, TP53, TP53INP1, TPD52L2,
TPH2, TPP2, TPRA1, TPRN, TPX2, TRAF6, TRAF7, TRAFD1, TRAK2, TRAPPC13, TRAPPC6B, TRAPPC9, TRCR1, TRDMT1, TRIAP1, TRIB1, TRIB3, TRIM23, TRIM24, TRIM25, TRIM29, TRIM33, TRIM37, TRIM52, TRIM56,
TRIM8, TRIP11, TRIP13, TRIP4, TRIR, TRMT1, TRMT13, TRMT2A, TRMT44, TRMT5, TRMT6, TRMT61A, TRMT61B, TRMU, TRNP1, TROAP, TRUB1, TSC1, TSEN54, TSFM, TSLIG3B, TSN, TSPAN10, TSPAN4, TSR3,
TTC13, TTC23L, TTC23L-AS1, TTC27, TTC32, TTC4, TTC7A, TTF2, TTI2, TTK, TTL, TTLL11, TTLL4, TTPAL, TUBB4B, TUBD1, TUBE1, TUBGCP3, TUBGCP5, TUBGCP6, TULP3, TULP4, TUT1, TVP23B, TVP23C,
TVP23C-CDRT4, TWNK, TXN2, TXNDC11, TXNDC16, TXNDC5, TXNL1, TXNL4A, TXNRD1, TYW1B, U8, UBA2, UBA52, UBA6, UBA6-DT, UBAC2, UBAC2-AS1, UBB, UBC, UBE2E1, UBE2F, UBE2F-SCLY, UBE2Q1, UBE2V1P4, UBE3D,
UBL5, UBOX5, UBQLN1, UBQLN1-AS1, UBR1, UBR4, UBR7, UBTD1, UBXN2B, UBXN6, UCHL3, UCHL5, UFL1, UFSP2, UGDH, UGDH-AS1, UGGT1, UGGT2, UGP2, UGT2A3, UGT2B4, UMPS, UNC45A, UNC50, UNC80,
UNG, UQCC1, UQCC4, UQCC5, UQCC6, URB1, URB2, UROD, USF2, USP2, USP20, USP3, USP30, USP31, USP36, USP4, USP40, USP42, USP53, USP7, UTP11, UTP15, UTP20, UTP23, UTP25,
UTP4, UTRN, VAC14, VARS1, VARS2, VAT1, VCPKMT, VEGFA, VGF, VIL1, VIRMA, VIRMA-DT, VMA12, VMA22, VMP1, VNN3P, VPS11, VPS16, VPS25, VPS28, VPS33A, VPS36, VPS37A, VPS45, VPS50,
VPS51, VPS53, VPS72, VRK1, VRK2, VRK3, VRTN, VSIG10, VTA1, VTRNA1-1, VTRNA1-3, VWC2L, WARS1, WASHC2A, WASHC4, WASHC5, WDFY1, WDPCP, WDR11, WDR11-DT, WDR24, WDR25, WDR26, WDR31, WDR35,
WDR35-DT, WDR36, WDR4, WDR43, WDR45B, WDR47, WDR48, WDR53, WDR62, WDR7, WDR74, WDR81, WDR83, WDR83OS, WDR90, WFDC3, WIPI1, WIZ, WRAP53, WRNIP1, WSB1, WSB2, XKR9, XPC, XPO1,
XPO5, XRCC2, XRN2, XRRA1, XTBD1, XYLB, YARS1, YBX1, YIF1A, YIPF3, YIPF4, YIPF7, YKT6, YME1L1, YPEL5, YWHAQ, Y_RNA, Z82244.2, Z93241.1, Z94721.1, Z99572.1, ZAR1L, ZBED11, ZBED6, ZBTB17,
ZBTB24, ZBTB35, ZBTB38, ZBTB40, ZBTB41, ZBTB43, ZBTB45, ZBTB49, ZC2HC1C, ZC3H10, ZC3H11A, ZC3H7A, ZC3H7B, ZC3HC1, ZCCHC2, ZCCHC9, ZDHHC11, ZER1, ZFAS1, ZFPL1, ZFPM1, ZFR, ZFR2, ZFYVE1, ZFYVE26,
ZGPAT, ZGRF1, ZHX3, ZKSCAN2, ZKSCAN4, ZKSCAN8, ZMAT3, ZMIZ1-AS1, ZMPSTE24, ZNF100, ZNF101, ZNF136, ZNF148, ZNF165, ZNF17, ZNF19, ZNF2, ZNF205, ZNF207, ZNF213-AS1, ZNF23, ZNF248, ZNF253, ZNF26, ZNF263,
ZNF280D, ZNF282, ZNF286A, ZNF292, ZNF296, ZNF3, ZNF324, ZNF324B, ZNF343, ZNF350, ZNF354B, ZNF382, ZNF391, ZNF394, ZNF398, ZNF410, ZNF425, ZNF431, ZNF439, ZNF44, ZNF440, ZNF441, ZNF451, ZNF461, ZNF473,
ZNF490, ZNF491, ZNF496, ZNF503, ZNF512, ZNF512B, ZNF514, ZNF518A, ZNF529, ZNF529-AS1, ZNF530, ZNF554, ZNF556, ZNF569, ZNF570, ZNF580, ZNF581, ZNF587B, ZNF593, ZNF600, ZNF614, ZNF622, ZNF625, ZNF627, ZNF629,
ZNF646, ZNF652-AS1, ZNF668, ZNF675, ZNF680, ZNF688, ZNF696, ZNF706, ZNF721, ZNF724, ZNF747, ZNF778, ZNF778-DT, ZNF791, ZNF827, ZNF833P, ZNF84, ZNF84-DT, ZNF860, ZNF878, ZNF91, ZNF92, ZNFX1, ZNHIT3, ZNHIT6,
ZNRD2, ZNRF2, ZRANB3, ZSCAN16, ZSCAN16-AS1, ZSCAN25, ZSCAN26, ZSCAN29, ZSWIM1, ZSWIM3, ZWILCH, ZWINT, ZZEF1
